KIAA2013 (Homo sapiens): relations recorded in MSigDB transcription factor motif sets

KIAA2013 has its expression controlled by FOXO4; HOXA9; MEIS1.